Organism: Mus musculus
Source: miEAA, GO Annotations indirect mature

microRNAs (8):
mmu-miR-24-3p, mmu-miR-30e-5p, mmu-miR-335-3p, mmu-miR-339-3p, mmu-miR-466d-5p, mmu-miR-466i-5p, mmu-miR-466k, mmu-miR-466l-5p

microRNA set: bradykinin catabolic process (GO:0010815)
